CTD Gene-Disease Associations
Organism: Homo sapiens
Source: Harmonizome
Disease-gene interactions from manually curated literature

## HYPEROXALURIA, PRIMARY, TYPE III
Genes: HOGA1

## Combined Oxidative Phosphorylation Deficiency 1
Genes: GFM1

## Glaucoma, Primary Open Angle
disease cluster belonging to disease group vision (Genetic Association Database)
Genes: OPTN, GLC1B, FNDC3B, CYP1B1, WDR36

## Anemia, Diamond-Blackfan
Genes: RPS17, RPS19, DBA2

## Ectrodactyly, Ectodermal Dysplasia, and Cleft Lip/Palate Syndrome 3
Genes: TP63

## Paget Disease Of Bone 4
Genes: PDB4

## Polycystic liver disease
Genes: PRKCSH, SEC63

## Nail Diseases
Genes: TINF2, LAMA3

## Lipoid Proteinosis of Urbach and Wiethe
Genes: ECM1

## Glycogen Storage Disease IXB
Genes: PHKB

## Fetal Nutrition Disorders
Genes: MAOA

## Myoglobinuria, Acute Recurrent, Autosomal Recessive
Genes: LPIN1

## Mitochondrial Complex III Deficiency
Genes: UQCRQ, UQCRB, BCS1L

## RAJAB SYNDROME
Genes: FARSB

## Ectodermal Dysplasia, Anhidrotic, with Immunodeficiency, Osteopetrosis, and Lymphedema
Genes: IKBKG

## FRONTONASAL DYSPLASIA 3
Genes: ALX1

## Atrial Fibrillation, Familial, 8
Genes: ZFHX3

## Early-onset ataxia with oculomotor apraxia and hypoalbuminemia
Genes: APTX

## Deafness, X-Linked 3
Genes: DFNX3

## Niemann-Pick Disease, Type C
OMIM mapping confirmed by DO. [SN]. (Human Disease Ontology, DOID_14504)
Genes: NPC1, LIPA

## Cholestasis, progressive familial intrahepatic 3
Genes: ABCB4

## Beckwith-Wiedemann Syndrome
A syndrome characterized by overgrowth (macrosomia), an increased risk of childhood cancer and congenital malformations. (Human Disease Ontology, DOID_5572)
Genes: IGF2, KCNQ1OT1, H19, NSD1, CDKN1C

## Prostate Cancer, Hereditary, 7
Genes: HPC7

## Eosinophilia, Familial
Genes: EOS

## Thymoma, Familial
Genes: THM

## Primary ciliary dyskinesia, 4
Genes: CILD4

## Charcot-Marie-Tooth Disease, Dominant Intermediate C
Genes: YARS1

## ATRIOVENTRICULAR SEPTAL DEFECT 3
Genes: GJA1, AVSD1

## Epiphyseal dysplasia, multiple, 4
Genes: SLC26A2

## Maturity-Onset Diabetes of the Young, Type 2
Genes: GCK

